Pathway: antigen processing and presentation pathway
Species: Rattus norvegicus
Database: Rat Genome Database Pathway Ontology annotations
Description: The pathways of antigen processing and presentation assure the generation of peptides that have the structural attributes necessary for the association with and their placement near major histocompatibility complex (MHC) molecules. Protein antigens present in vesicular compartments generate class II peptides, those in cytosol, class I.
Identifier: PW:0000825
Parent terms: part of cell-mediated immunity pathway
Evidence codes: IEA electronic annotation

Genes annotated directly: IEA from KEGG (85):
- B2m (beta-2 microglobulin)
- Calr (calreticulin)
- Canx (calnexin)
- Cd4 (Cd4 molecule)
- Cd74 (CD74 molecule)
- Cd8a (CD8 subunit alpha)
- Cd8b (CD8 subunit beta)
- Ciita (class II, major histocompatibility complex, transactivator)
- Creb1 (cAMP responsive element binding protein 1)
- Ctsb (cathepsin B)
- Ctsl (cathepsin L)
- Ctss (cathepsin S)
- Hsp90aa1 (heat shock protein 90 alpha family class A member 1)
- Hsp90ab1 (heat shock protein 90 alpha family class B member 1)
- Hspa1a (heat shock protein family A (Hsp70) member 1A)
- Hspa1b (heat shock protein family A (Hsp70) member 1B)
- Hspa1l (heat shock protein family A (Hsp70) member 1 like)
- Hspa2 (heat shock protein family A (Hsp70) member 2)
- Hspa4 (heat shock protein family A (Hsp70) member 4)
- Hspa5 (heat shock protein family A (Hsp70) member 5)
- Hspa8 (heat shock protein family A (Hsp70) member 8)
- Ifi30 (IFI30, lysosomal thiol reductase)
- Ifng (interferon gamma)
- Kir3dl1 (killer cell immunoglobulin like receptor, three Ig domains and long cytoplasmic tail 1)
- Klrc1 (killer cell lectin like receptor C1)
- Klrc2 (killer cell lectin like receptor C2)
- Klrc3 (killer cell lectin like receptor C3)
- Klrd1 (killer cell lectin like receptor D1)
- Lgmn (legumain)
- Nfya (nuclear transcription factor Y subunit alpha)
- Nfyb (nuclear transcription factor Y subunit beta)
- Nfyc (nuclear transcription factor Y subunit gamma)
- Pdia3 (protein disulfide isomerase family A, member 3)
- Psme1 (proteasome activator subunit 1)
- Psme2 (proteasome activator subunit 2)
- Psme3 (proteasome activator subunit 3)
- Rfx5 (regulatory factor X5)
- Rfxank (regulatory factor X-associated ankyrin-containing protein)
- Rfxap (regulatory factor X-associated protein)
- RT1-A1 (RT1 class Ia, locus A1)
- RT1-A2 (RT1 class Ia, locus A2)
- RT1-A3 (RT1 class I, locus A3)
- RT1-Ba (RT1 class II, locus Ba)
- RT1-Bb (RT1 class II, locus Bb)
- RT1-CE1 (RT1 class I, locus1)
- RT1-CE10 (RT1 class I, locus CE10)
- RT1-CE11 (RT1 class I, locus CE11)
- RT1-CE12 (RT1 class I, locus CE12)
- RT1-CE13 (RT1 class I, locus CE13)
- RT1-CE14 (RT1 class I, locus CE14)
- RT1-CE15 (RT1 class I, locus CE15)
- RT1-CE16 (RT1 class I, locus CE16)
- RT1-CE2 (RT1 class I, locus CE2)
- RT1-CE3 (RT1 class I, locus CE3)
- RT1-CE4 (RT1 class I, locus CE4)
- RT1-CE5 (RT1 class I, locus CE5)
- RT1-CE7 (RT1 class I, locus CE7)
- RT1-Cl (RT1 class Ib, locus Cl)
- RT1-Da (RT1 class II, locus Da)
- RT1-Db1 (RT1 class II, locus Db1)
- RT1-DMa (RT1 class II, locus DMa)
- RT1-DMb (RT1 class II, locus DMb)
- RT1-DOa (RT1 class II, locus DOa)
- RT1-DOb (RT1 class II, locus DOb)
- RT1-Ha (RT1 class II, locus Ha)
- RT1-M1-2 (RT1 class I, locus M1, gene 2)
- RT1-M1-4 (RT1 class I, locus M1, gene 4)
- RT1-M10-ps1 (RT1 class I, locus M10, pseudogene 1)
- RT1-M2 (RT1 class Ib, locus M2)
- RT1-M3-1 (RT1 class Ib, locus M3, gene 1)
- RT1-M4 (RT1 class Ib, locus M4)
- RT1-M6-1 (RT1 class I, locus M6, gene 1)
- RT1-M6-2 (RT1 class I, locus M6, gene 2)
- RT1-N1 (RT1 class Ib, locus N1)
- RT1-N2 (RT1 class Ib, locus N2)
- RT1-N3 (RT1 class Ib, locus N3)
- RT1-O1 (RT1 class Ib, locus O1)
- RT1-S3 (RT1 class Ib, locus S3)
- RT1-T18 (RT1 class Ib, locus T18)
- RT1-T24-1 (RT1 class I, locus T24, gene 1)
- RT1-T24-4 (RT1 class I, locus T24, gene 4)
- Tap1 (transporter 1, ATP binding cassette subfamily B member)
- Tap2 (transporter 2, ATP binding cassette subfamily B member)
- Tapbp (TAP binding protein)
- Tnf (tumor necrosis factor)
